# Arsenic Poisoning, Inorganic

Organism: Homo sapiens
Source: Harmonizome dataset DisGeNET Gene-Disease Associations
Set type: disease
Association: gene-disease associations curated from genetic association studies
Measurement: genetic association by data aggregation from genome-wide association and other genetic association studies

Genes (61):
- AKAP9 (A-kinase anchoring protein 9)
- AQP9 (aquaporin 9)
- AS3MT (arsenite methyltransferase)
- ATXN7 (ataxin 7)
- CCL20 (C-C motif chemokine ligand 20)
- CCL3L3 (C-C motif chemokine ligand 3 like 3)
- CCL4 (C-C motif chemokine ligand 4)
- CCRL2 (C-C motif chemokine receptor like 2)
- CD44 (CD44 molecule (IN blood group))
- CD83 (CD83 molecule)
- CRP (C-reactive protein)
- CXCL2 (C-X-C motif chemokine ligand 2)
- CXCL3 (C-X-C motif chemokine ligand 3)
- ERCC1 (ERCC excision repair 1, endonuclease non-catalytic subunit)
- ERCC3 (ERCC excision repair 3, TFIIH core complex helicase subunit)
- ERCC4 (ERCC excision repair 4, endonuclease catalytic subunit)
- GADD45B (growth arrest and DNA damage inducible beta)
- GOLGA4 (golgin A4)
- HSPA1B (heat shock protein family A (Hsp70) member 1B)
- ID2 (inhibitor of DNA binding 2)
- IER3 (immediate early response 3)
- IL1A (interleukin 1 alpha)
- IL1B (interleukin 1 beta)
- IL1RN (interleukin 1 receptor antagonist)
- INPP5A (inositol polyphosphate-5-phosphatase A)
- KCNJ2 (potassium inwardly rectifying channel subfamily J member 2)
- KRT10 (keratin 10)
- MINPP1 (multiple inositol-polyphosphate phosphatase 1)
- MT1A (metallothionein 1A)
- MTHFR (methylenetetrahydrofolate reductase)
- N4BP2L2 (NEDD4 binding protein 2 like 2)
- NDUFB8 (NADH:ubiquinone oxidoreductase subunit B8)
- NR4A2 (nuclear receptor subfamily 4 group A member 2)
- PDE4B (phosphodiesterase 4B)
- PELI1 (pellino E3 ubiquitin protein ligase 1)
- PFKFB3 (6-phosphofructo-2-kinase/fructose-2,6-biphosphatase 3)
- PIAS1 (protein inhibitor of activated STAT 1)
- PNP (purine nucleoside phosphorylase)
- PTX3 (pentraxin 3)
- RFX3 (regulatory factor X3)
- RGS1 (regulator of G protein signaling 1)
- RUFY3 (RUN and FYVE domain containing 3)
- SFPQ (splicing factor proline and glutamine rich)
- SKIL (SKI like proto-oncogene)
- SOD2 (superoxide dismutase 2)
- SOX18 (SRY-box transcription factor 18)
- SRP68 (signal recognition particle 68)
- SSBP1 (single stranded DNA binding protein 1)
- TAF1D (TATA-box binding protein associated factor, RNA polymerase I subunit D)
- TNF (tumor necrosis factor)
- TNFAIP6 (TNF alpha induced protein 6)
- TNIK (TRAF2 and NCK interacting kinase)
- TP53 (tumor protein p53)
- TRA2A (transformer 2 alpha homolog)
- TRAPPC10 (trafficking protein particle complex subunit 10)
- UBE2E1 (ubiquitin conjugating enzyme E2 E1)
- USO1 (USO1 vesicle transport factor)
- USP13 (ubiquitin specific peptidase 13)
- ZFAND6 (zinc finger AN1-type containing 6)
- ZNF267 (zinc finger protein 267)
- ZNF331 (zinc finger protein 331)

Link: https://www.disgenet.org/browser/0/1/0/C0274861
